Set: myd88
Species: Homo sapiens
Database: Harmonizome dataset GeneRIF Biological Term Annotations
Description: myeloid differentiation primary response 88. This gene encodes a cytosolic adapter protein that plays a central role in the innate and adaptive immune response. This protein functions as an essential signal transducer in the interleukin-1 and Toll-like receptor signaling pathways. These pathways regulate that activation of numerous proinflammatory genes. The encoded protein consists of an N-terminal death domain and a C-terminal Toll-interleukin1 receptor domain. Patients with defects in this gene have an increased susceptibility to pyogenic bacterial infections. Alternate splicing results in multiple transcript variants. [provided by RefSeq, Feb 2010] (NCBI Entrez Gene Database, 4615)
Set type: biological term
Association: gene-biological term associations from literature-supported statements describing functions of genes
Measurement: association by literature curation

Genes (88):
TNFRSF13B, PLAT, CXCR4, TLR3, PRKCE, MAPK1, MIR155, FREM1, PTPN6, HDAC6, IRF5, IDH2, SQSTM1, ARHGEF2, LRRFIP1, CD274, TLR2, MYD88, MMP1, TSC22D3, TLR4, IL12A, ADAMTS4, PTGS2, IFNB1,
CXCL1, IL18RAP, RHOA, TNF, TBL1XR1, UNC93B1, MUC1, TICAM2, CD300LF, MIR21, RAC1, NLRP12, IL1A, GNAI2, PIK3R1, SLC9A1, CD79B, DNMT3A, TLR5, IDH1, MAL, BMX, TGFB1, PLA2G4B, DOCK8,
IL15, LRRFIP2, IRF3, CASP1, IL1RAP, PTPN1, IRAK2, TICAM1, CARD11, IL6, TLR9, IRF7, JUN, IFNG, TLR6, MAPK14, MAPK3, FAS, PIK3CA, CD27, MYC, IRAK1, AGER, FLII, TRAF6,
SARM1, PLA2G4A, SP1, SMAD6, EGFR, CXCL8, MMP13, IRAK4, TIRAP, NFKB1, CD14, IL1R1, IL1B
